Organism: Homo sapiens
Source: DGIdb

Targets (4):
- FCGR3A (Fc gamma receptor IIIa): NCI
- FCGR3B (Fc gamma receptor IIIb): NCI
- IL1B (interleukin 1 beta): NCI
- MGMT (O-6-methylguanine-DNA methyltransferase): NCI

Compound: MAFOSFAMIDE
